intrahepatic cholestasis of pregnancy
Homo sapiens, Alliance of Genome Resources disease annotations

An intrahepatic cholestasis characterized by reversible cholestasis typically occurring in the second or third trimester of pregnancy, elevated serum aminotransferases and bile acid level and resolution of symptoms by 2 to 3 weeks after delivery.

Identifier: DOID:0070227
Synonyms: cholestasis of pregnancy; familial intrahepatic cholestasis of pregnancy; familial recurrent intrahepatic cholestasis of pregnancy; gravidic intrahepatic cholestasis; ICP; obstetric cholestasis
Parent terms: is a intrahepatic cholestasis; is a Pregnancy Complications
Child terms with annotated genes: intrahepatic cholestasis of pregnancy 1 (1); intrahepatic cholestasis of pregnancy 3 (1)
Evidence codes: IEP expression pattern

Associated genes (2):
- HDAC3 (histone deacetylase 3): marker, IEP PMID:28697498
- IL18 (interleukin 18): marker, IEP PMID:28697498

Further genes annotated to more specific terms (2):
- ATP8B1 (ATPase phospholipid transporting 8B1)
- ABCB4 (ATP binding cassette subfamily B member 4)
